Organism: Homo sapiens
Source: miEAA, miRBase Seed family mature

microRNAs (1):
hsa-miR-6510-5p

microRNA set: AGCAGGG
